# SLC12A1

Organism: Homo sapiens
Source: Harmonizome dataset Pathway Commons Protein-Protein Interactions
Set type: interacting protein
Association: protein-protein associations from low-throughput or high-throughput protein-protein interaction data
Measurement: association by data aggregation

solute carrier family 12 (sodium/potassium/chloride transporter), member 1. This gene encodes a kidney-specific sodium-potassium-chloride cotransporter that is expressed on the luminal membrane of renal epithelial cells of the thick ascending limb of Henle's loop and the macula densa. It plays a key role in concentrating urine and accounts for most of the NaCl resorption. It is sensitive to such diuretics as furosemide and bumetanide. Some Bartter-like syndromes result from defects in this gene. Alternative splicing results in multiple transcript variants encoding distinct isoforms. Additional splice variants have been described but their biological validity in humans has not been experimentally proven.[provided by RefSeq, May 2010] (NCBI Entrez Gene Database, 6557)

Genes (16):
- ACTN2 (actinin alpha 2)
- AKAP9 (A-kinase anchoring protein 9)
- CAMK2A (calcium/calmodulin dependent protein kinase II alpha)
- CAMK2B (calcium/calmodulin dependent protein kinase II beta)
- CAMK2D (calcium/calmodulin dependent protein kinase II delta)
- CAMK2G (calcium/calmodulin dependent protein kinase II gamma)
- DLG4 (discs large MAGUK scaffold protein 4)
- GRIN1 (glutamate ionotropic receptor NMDA type subunit 1)
- GRIN2A (glutamate ionotropic receptor NMDA type subunit 2A)
- GRIN2B (glutamate ionotropic receptor NMDA type subunit 2B)
- GRIN2C (glutamate ionotropic receptor NMDA type subunit 2C)
- GRIN2D (glutamate ionotropic receptor NMDA type subunit 2D)
- NEFL (neurofilament light chain)
- OXSR1 (oxidative stress responsive kinase 1)
- PRKAA1 (protein kinase AMP-activated catalytic subunit alpha 1)
- STK39 (serine/threonine kinase 39)

Link: http://www.ncbi.nlm.nih.gov/gene/6557
